GWAS Catalog SNP-Phenotype Associations
Organism: Homo sapiens
Source: Harmonizome
SNP-phenotype association p-values curated from published GWAS

## Soluble levels of adhesion molecules
disease cluster belonging to disease group hematological (Genetic Association Database)
Genes: SELP

## Adverse response to chemotherapy (neutropenia/leucopenia) (etoposide)
Genes: SNAP25-AS1

## Gallbladder cancer
A biliary tract cancer that is located_in the gallbladder. (Human Disease Ontology, DOID_3121)
Genes: DCC, CNTN4, KIAA0825

## Urinary bladder cancer
An urinary system cancer that results_in malignant growth located_in the urinary bladder. (Human Disease Ontology, DOID_11054)
Genes: TACC3

## Ovarian cancer in BRCA1 mutation carriers
Genes: PLEKHM1, NSF

## Heart failure
disease cluster belonging to disease group cardiovascular (Genetic Association Database)
Genes: GNA15, HLX-AS1, HSPA12A

## Renal cell carcinoma
A renal carcinoma that has_material_basis_in the lining of the proximal convoluted renal tubule of the kidney. (Human Disease Ontology, DOID_4450)
Genes: LOC102724265, EPAS1, ZEB2, SCARB1, PDZD2, CEP85L

## Immune response to measles-mumps-rubella vaccine
Genes: PTPRD, DNAH9, CDK8

## Urinary albumin excretion rate in type 1 diabetes
Genes: GLRA3

## Esophageal cancer (squamous cell)
Genes: CHEK2, HEATR3, XBP1, ST6GAL1, PTPN2, SMG6

## Hormone measurements
Genes: CYP19A1, IL1R2, ARMC9

## Nephrotic syndrome (acquired)
Genes: GPC5

## Sleep-related phenotypes
Genes: PDE4D, MYRIP, EYA1

## Brain lesion load
disease cluster belonging to disease group immune (Genetic Association Database)
Genes: UGT1A, IGF2R, CPAMD8

## Drug-induced torsades de pointes
Genes: C18ORF21

## Response to Vitamin E supplementation
Genes: ZPR1, CYP4F2, NKAIN3, BRAF, P3H3, SLC6A1

## Adverse response to chemotherapy (neutropenia/leucopenia) (epirubicin)
Genes: TNFRSF1A, LOC101929200

## Triglycerides-Blood Pressure (TG-BP)
Genes: LPL, GCKR, BUD13, ZPR1

## Renal function-related traits (eGRFcrea)
Genes: WDR72, BCAS3, SHROOM3, PDILT, HCG26, RGS14

## Post-traumatic stress disorder
An anxiety disorder which results from a traumatic experience that results in psychological trauma. (Human Disease Ontology, DOID_2055)
Genes: TLL1, ADCY8, LOC102724001, DPP6, TRMT9B, KAT2B

## Non-small cell lung cancer (survival)
Genes: EIF4E2, DSCAM

## Response to treatment for acute lymphoblastic leukemia
disease cluster belonging to disease group pharmacogenomic (Genetic Association Database)
Genes: ST8SIA6, NCOA3, DGKB, ELMO1, LMBRD2, MAML2

## Fetal hemoglobin levels
A fetal hemoglobin measurement is the quantification of fetal hemoglobin typically measured in the blood of children for diagnosis of congenital disease. (Experimental Factor Ontology, EFO_0004576)
Genes: BCL11A, LCRB, OR51B6

## Multiple sclerosis (age of onset)
disease cluster belonging to disease group immune (Genetic Association Database)
Genes: RELN, PCSK5, AXDND1, SGCD, NCKAP5

## Testicular germ cell cancer
A testicular cancer that has_material_basis_in germ cells. (Human Disease Ontology, DOID_5557)
Genes: KITLG, DMRT1, TERT, ATF7IP

## Breast cancer (early onset)
Genes: FGFR2, TOX3, MAP3K1, NEK10

## Optic nerve measurement (cup-to-disc ratio)
Genes: RFTN1, UNC5C

## Multiple sclerosis--Brain Glutamate Levels
Genes: SUMF1, LINC01551, CUEDC1

## Phosphorus levels
Genes: IP6K3, FERRY3, CSTA

## Glaucoma
Genes: CDKN2B-AS1, SRBD1

